Organism: Mus musculus
Source: TransmiR v3, ChIP-seq

Level 1: binding at a predicted promoter (1):
- mmu-mir-6236

Transcription factor: Pwp1 (PWP1 homolog, endonuclein)
